# spliceosome-depend formation of circular RNA

Organism: Canis lupus familiaris
Source: Gene Ontology annotations
Aspect: biological process
Evidence codes: IEA electronic annotation; ISS sequence or structural similarity

Formation of circular RNAs (circRNAs) by back-splicing circularization of pre-mRNAs in a spliceosome-dependent process.

Genes annotated directly (3):
- QKI (QKI, KH domain containing RNA binding): involved in, IEA; ISS
- RBM20 (RNA binding motif protein 20): involved in, IEA
- ILF3 (interleukin enhancer binding factor 3): involved in, IEA

Identifier: GO:0160091
Parent terms: is a mRNA splicing, via spliceosome
